Organism: Homo sapiens
Source: Enrichr library DisGeNET
Set type: genes associated with a disease
Resource: https://www.disgenet.org

Genes (14):
- PRPF8 (pre-mRNA processing factor 8)
- EPG5 (ectopic P-granules 5 autophagy tethering factor)
- EDNRB (endothelin receptor type B)
- COL4A1 (collagen type IV alpha 1 chain)
- SLC25A15 (solute carrier family 25 member 15)
- KIF7 (kinesin family member 7)
- BLOC1S6 (biogenesis of lysosomal organelles complex 1 subunit 6)
- TYR (tyrosinase)
- SLC45A2 (solute carrier family 45 member 2)
- OCA2 (OCA2 melanosomal transmembrane protein)
- PAX3 (paired box 3)
- SOX10 (SRY-box transcription factor 10)
- CACNA1F (calcium voltage-gated channel subunit alpha1 F)
- MITF (melanocyte inducing transcription factor)

Gene list: Retinal depigmentation
